Set: Vaccinia virus Kelch-like protein (gene: F3L)
Species: Homo sapiens
Database: Enrichr library Virus-Host PPI P-HIPSTer 2020
Set type: human proteins that interact, or are predicted to interact, with a virus or viral protein
Resource: http://phipster.org/

Genes (245):
ABTB1, ABTB2, ABTB3, ANXA11, APP, ARF6, ARL11, ARL13A, ARL2, ARPC1B, ARRB2, ASB18, ASB9, ATRN, ATRNL1, BACH1, BACH2, BAG3, BAG6, BCL6, BCL6B, BRCA1, BTBD1, BTBD16, BTBD17,
BTBD18, BTBD19, BTBD2, BTBD3, BTBD6, BTBD7, BTBD8, BTBD9, CALR, CCIN, CDK2, CSNK2A1, CTNNB1, CUL1, DTX3, ELAVL1, ENC1, EP300, ESPN, ESR1, EZR, FBXO21, FBXO6, FMNL1, FN1,
GAN, GMCL1, GMCL2, GRB2, GZF1, HCFC1, HCFC2, HIC1, HIC2, HOXB2, HSP90AA1, HSP90AB1, HSPA4, HSPA5, HSPA8, IBTK, IRS4, ISG15, ITGA4, IVNS1ABP, KBTBD11, KBTBD12, KBTBD13, KBTBD2, KBTBD3,
KBTBD4, KBTBD6, KBTBD7, KBTBD8, KCNA6, KCNC1, KCNG2, KCNRG, KCNS2, KCNV2, KCTD1, KCTD10, KCTD12, KCTD13, KCTD14, KCTD16, KCTD2, KCTD21, KCTD3, KCTD4, KCTD6, KCTD8, KEAP1, KLHDC1, KLHDC10,
KLHDC4, KLHDC8A, KLHDC8B, KLHL1, KLHL10, KLHL11, KLHL12, KLHL13, KLHL14, KLHL15, KLHL17, KLHL18, KLHL2, KLHL20, KLHL21, KLHL22, KLHL23, KLHL24, KLHL25, KLHL26, KLHL27, KLHL28, KLHL29, KLHL3, KLHL30,
KLHL31, KLHL32, KLHL33, KLHL34, KLHL35, KLHL36, KLHL38, KLHL4, KLHL40, KLHL41, KLHL42, KLHL5, KLHL6, KLHL7, KLHL8, KLHL9, LGALS3BP, LZTR1, MEGF8, MKLN1, MSN, MYNN, NACC1, NACC2, NEDD8,
NFATC4, PATZ1, PCNA, PFAS, PRKAA1, RABEPK, RAD23B, RAPH1, RCBTB1, RCBTB2, RHOBTB1, RHOBTB2, RHOBTB3, RPL13, RPS27A, SANBR, SFN, SHKBP1, SLX4, SNX1, SOCS2, SPOP, SPOPL, SQSTM1, SRC,
SRPK2, STAT1, STAT3, SUMO1, SUMO2, TNFAIP1, TP53, TRAF2, TRAF5, TRIB3, TRIM28, TRIM66, UBB, UBC, UBD, VARS1, VCAM1, VCPIP1, VHL, VHLL, WASF1, WNK2, YWHAB, YWHAE, YWHAG,
YWHAH, YWHAQ, YWHAZ, ZBTB1, ZBTB10, ZBTB11, ZBTB12, ZBTB14, ZBTB16, ZBTB17, ZBTB18, ZBTB2, ZBTB20, ZBTB21, ZBTB22, ZBTB24, ZBTB25, ZBTB26, ZBTB3, ZBTB33, ZBTB34, ZBTB35, ZBTB37, ZBTB38, ZBTB39,
ZBTB4, ZBTB40, ZBTB41, ZBTB42, ZBTB43, ZBTB44, ZBTB45, ZBTB46, ZBTB47, ZBTB48, ZBTB49, ZBTB5, ZBTB6, ZBTB7A, ZBTB7B, ZBTB7C, ZBTB8A, ZBTB8B, ZBTB9, ZNF341
